Set: Cowpox virus CPXV006 protein (gene: CPXV006 CDS)
Species: Homo sapiens
Database: Enrichr library Virus-Host PPI P-HIPSTer 2020
Set type: human proteins that interact, or are predicted to interact, with a virus or viral protein
Resource: http://phipster.org/

Genes (417):
TONSL, GGA3, CLIP3, PDPK2P, TUBB, AGAP11, ASB9, GATA6, CCDC144CP, SFN, BCORL1, SLF1, UACA, ILK, PPP1CB, ANKRD16, PLA2G6, ANKS1B, POTEF, HSPA5, MTPN, KIDINS220, MYO16, TEX14, BCL3,
PRKY, ANKRD65, IBTK, A8MQB9, NFKB2, MAP4K3, TRIB2, ANKRD46, VARS1, MAPK4, ANKRD18A, YWHAZ, ANKRD19P, ANKRD1, ANKRD36, NLK, PAK3, BARD1, ANKRD7, TRPC4, TRPV6, PPP1R12A, GGA1, IKBKB, CLIP4,
RPL24, STK24, ASB8, NOTCH4, SQSTM1, FN1, RNF5, CASP5, YWHAH, POTEE, ASB4, CDK20, RBPJ, HIPK4, EHMT1, ASPG, TNKS, AGAP4, POTEG, TANC1, MPHOSPH8, ESR1, CDKN2D, UBC, YWHAE,
RIPK4, POTEM, GGA2, CDK6, CBL, NFKBIZ, ACAP3, MAPK8, ANKRD45, TRPC6, PPP1R12B, AP1G1, UBD, TUBA3C, ACAP2, ESPNL, ANKFN1, POTEC, AP1B1, CDKL3, ANKRD30B, ANKRD2, AGAP3, ANKEF1, ASB2,
MAPK7, CASKIN1, NRARP, NOTCH2, ASB1, PRPF19, KANK1, ANKRD33, TUBA3E, TUBB4B, ETV5, ANKRD34C, ANKRD52, CASKIN2, SOWAHA, ANKRD20A4P, RNASEL, ACAP1, PRKAA1, KANK3, ZDHHC13, CAMTA1, ETS2, TNKS2, CSNK1E,
ANKRD60, FEM1C, ANKRD18B, TUBB6, CDK4, ANKRD53, ASB14, ASB10, GSK3B, RAG1, ASB6, ERBB3, TUBB8, PRKACB, ANKRD35, TRIM5, GIT2, ANKRD55, ANKRD34B, ANKRD42, VAMP7, SPIC, NUDT12, AGAP1, TRPC7,
KANK2, MAPK1, OSTF1, HSP90AA1, GABPA, ANKRD22, ABTB3, EZR, HACE1, ANKLE2, ASB5, RB1, ABTB2, CCDC144A, ANKRD28, BRCA1, ANKRD33B, ANKRD20A2P, ANKRD40, ASAP3, ANK1, CSNK2A1, PRKACA, GRB2, YWHAQ,
ANKRD50, LRRK2, ANKS4B, PCGF6, HSP90AB1, CASP7, WTIP, PPP1R16B, PRKCD, ABTB1, TUBA4B, TSSK1B, ANKRD44, CAMTA2, TUBA1B, ANKRD20A8P, TRANK1, CDK1, FANK1, ASB16, ASB11, CHEK1, LRRK1, ANKZF1, ANKRD63,
A6NKZ8, GLS2, EGFR, STAT1, TUBB4A, CDKN2C, DZANK1, AP2A2, REL, NIM1K, TRIM28, TP53, FEM1A, MELK, TRPC1, SKP1, RBBP6, POTEH, ANKDD1B, TANC2, CASP2, ANK2, STK4, CDK11A, SOWAHC,
DAPK1, POTED, ANKK1, CASP8, TERF1, NFKBIL1, CDK2, ANKRD23, ASZ1, PPP1CC, CASP4, NFKBIB, PLK1, GABPB1, BAG3, CASP1, CTTNBP2, TUBB2B, MAP3K13, BCOR, AGAP5, IGF1R, ANKRD12, NOTCH1, POTEB2,
IKBKE, PPP2CA, MAP4K4, SEC61A1, TRPV3, ANKS6, DGKZ, GRK1, ESPN, ASB12, CASP9, ASAP1, CLPB, BANK1, ANKHD1, SGK1, YWHAG, ASAP2, ACBD6, ANKMY2, ASB13, CASP10, ANKRD20A1, ASB3, INVS,
CSNK1A1, PRICKLE1, MAP3K12, Q5SRD3, ANKRD13B, ANKRD10, ANKRD29, MYO3B, PLK2, ANKIB1, ANKRD24, PRKX, PSMD10, ANKRD17, ANKRD20A3P, CTNNB1, PPP1R13B, NEK3, POTEB, TP53BP2, Q5T2P9, MIB2, DGKI, ANKFY1, AURKA,
GPANK1, ASB15, PHKG2, CASP14, ANKDD1A, TRPA1, RAI14, USH1G, TUBA1C, CASP3, PSMC1, ANKRD37, ANKRD61, MAPK14, AP2B1, RAB23, AGAP6, HSPA4, SOWAHD, ANKRD54, PRKCI, ANKLE1, STAT3, CDK11B, AP2A1,
ANKRD30A, ASB18, ERBB4, TRPC5, CHUK, POTEA, ANKS3, ANKRD36B, TUBA1A, ANKRD6, STK25, AGAP7P, HSPA8, MAPK3, RELA, TNNI3K, ANKRD20A5P, ZDHHC17, YWHAB, TUBA4A, ANKRD49, SRC, GLS, ANKRD26, ANKMY1,
HECTD1, CDKN2B, TSSK4, LIMS2, SOWAHB, ANKRD11, ANK3, ERBB2, AP1G2, PRICKLE2, AGAP2, ANKRD30BL, ANKRA2, ANKRD62, GRK5, EP300, NFKBIA, ANKRD27, ANKRD26P1, APP, PRKCA, HIPK1, PPP1CA, MIB1, CDKN2A,
SHANK3, ANKRD39, ELK3, PPP1R12C, MAP4K5, SHANK1, TUBA8, RFXANK, ANKRD9, PPP1R27, NFKBIE, FEM1B, OXSR1, ANKAR, A8MYG8, KANK4, TSSK3, POTEJ, ANKRD34A, EHMT2, RNF135, TRPV5, NFKBID, CHFR, PPP1R16A,
ANKRD36C, TUBB2A, ANKRD31, GABPB2, ASB7, ANKRD66, NOTCH3, CCDC87, OSBPL1A, POTEI, NFKB1, ANKRD13A, RIPK3, ANKRD13C, RPS3, ANKS1A, SUMO2
